Compound: vigabatrin
Species: Homo sapiens
Database: DSigDB
Evidence: text mining of abstracts

Genes named with it (6):
- ABAT (4-aminobutyrate aminotransferase): PMID 21552517, 20878340, 22944334, 22128851, 22128851, 21914462
- APPBP2 (amyloid beta precursor protein binding protein 2): PMID 24008184, 22234618, 22234618, 22234618, 21112392, 24607206
- CYREN (cell cycle regulator of NHEJ): PMID 22271318, 23199677, 20533524, 22739941, 23430864, 23796861
- POMC (proopiomelanocortin): PMID 20078871, 22364326, 19362867, 23861649, 20220440, 22520347
- RHO (rhodopsin): PMID 22426576, 21261244, 21251242, 22157108, 23387307, 22853973
- SLC6A3 (solute carrier family 6 member 3): PMID 20655489, 21664433, 21112392, 22739941, 24747532, 21163867
